intermediate coronary syndrome
Saccharomyces cerevisiae S288C, Alliance of Genome Resources disease annotations

Precordial pain at rest, which may precede a MYOCARDIAL INFARCTION.

Identifier: DOID:8805
Synonyms: angina at rest; anginal chest pain at rest; impending infarction; Myocardial Preinfarction Syndrome; myocardial preinfarction syndromes; Preinfarction Angina
Parent terms: is a coronary artery disease; is a Angina Pectoris
Evidence codes: IEA electronic annotation

Associated genes (7):
- HMG1 (hydroxymethylglutaryl-CoA reductase (NADPH) HMG1): implicated via orthology, IEA based on HMGCR (Hsa)
- HMG2 (hydroxymethylglutaryl-CoA reductase (NADPH) HMG2): implicated via orthology, IEA based on HMGCR (Hsa)
- SCH9 (serine/threonine protein kinase SCH9): marker via orthology, IEA based on AKT1 (Hsa)
- TEP1 (putative phosphatidylinositol-3,4,5-trisphosphate 3-phosphatase): marker via orthology, IEA based on PTEN (Hsa)
- TRX1 (thioredoxin TRX1): marker via orthology, IEA based on TXN (Hsa)
- TRX2 (thioredoxin TRX2): marker via orthology, IEA based on TXN (Hsa)
- TRX3 (Trx3p): marker via orthology, IEA based on TXN (Hsa)
